Transcription factor: GLMP (glycosylated lysosomal membrane protein)
Species: Homo sapiens
Database: ChEA3 tissue library, upper GI
Content: genes co-expressed with the factor in samples of this tissue

Co-expressed genes (300):
SPATA2, TPT1P1, TUBG1P, RP11-136C24.3, GAPDHP2, DCDC2B, RP1-97D16.1, RAC1P1, RP11-416H1.1, LOXHD1, FOXI2, THSD7B, ADAM18, PNKDP1, GRM2, RP5-1107A17.2, UBALD2, CLYBL, NPM1P46, ACTN3, ZMYM3, NOTCH2P1, FAM120C, RPL7AP14, RP11-415K20.1,
RP11-697N18.1, CRYGD, STX18, LIN28A, RP11-814E24.1, EN2, PYROXD2, ZNF280C, POU3F1, ENPP7P8, BORCS7-ASMT, RAB23, RP11-307P22.1, GOLGA6L7, PPIAL4G, PRMT8, RMND1, NKX2-1, NPM1P8, RPL22P11, HMGB3P20, STX2, UNC93B6, ZNF609, UBA6,
RP11-90D4.4, POU6F2, NPM1P21, IDH3G, MROH7, GUCY2F, HOXB13, AKIP1, PITPNM1, HOOK1, BTBD19, MRPL48, DLGAP3, FKBP1C, ZNF226, NOL11, RP11-883G10.1, SCN1A, AC073065.3, PGPEP1, BCAT2, TOR1A, CYP2T1P, MAN2B1, FAM169BP,
NUS1P1, MARCHF5, HSP90AB3P, TIGIT, FAM181B, ABHD15, TCF12, PAPOLA, MTMR11, RASL11A, PALS1, SFXN3, ADAMTSL4, SORCS2, WNT2B, SLC15A4, RP11-361M4.1, SLC27A1, PRRT1, FCRLB, EVA1C, SLC1A1, UBE3D, RASL10B, MEX3C,
TARM1, CPNE9, SLC16A2, TGM7, WFDC8, RP4-781L3.1, PGGT1BP1, CTD-2015B23.2, RP11-26H16.4, NPIPB8, ANKRD26P4, IPO7P1, NLRP6, MTA1, CCDC60, HNRNPKP2, PROS2P, HERC2P10, TMSB4Y, GSTO1, RPTN, AC007325.3, AC023491.1, TXNRD3, AOC1,
RP4-775C13.1, PPP1R14D, TAF12, BMPR1AP1, PUDP, ZC3H11B, TAS1R1, IRS1, IL24, MROH7-TTC4, PTTG1IP, COG1, AC013439.4, PCTP, POM121B, SNX27, UBASH3B, INAVA, TLDC2, POU2F1, RP13-198D9.4, RNF181, IL18R1, KRABD1, EMID1,
RP11-174O3.3, PNCK, SKA3, KLHL2P1, SH2D7, DPY19L1P2, EMC8, B3GALNT2, RP4-725G10.3, SLC27A4, RP11-476B13.2, MTND6P18, EEF1A1P3, RP4-669P10.19, CABP1, AC021106.1, SS18L2, PWWP2B, RP11-681H10.1, BCL6B, RIPK3, RPS10P2, UFSP2, SLC6A14, AC079807.1,
ZDHHC20P3, ST6GALNAC4P1, TYW1, RP11-365D23.2, PEAR1, RP11-471J7.1, ABCF2, RP11-485M7.1, VN1R74P, TPI1P1, RP11-1152B5.1, RAC1P5, SPATA33, CEBPG, PITX2, ANKRD54, SOX13, VPS35P1, GIMAP1, ACP6, RP11-39C10.1, RPL17P2, CTD-2265D6.2, DLAT, RGS14,
TSGA10, MICAL1, STMND1, RSPO1, TDP1, NUFIP1P1, IER3IP1, ATAD1, SMIM12, SMIM20, NCEH1, CTD-2554C21.1, KRT10, GPR15LG, AL353662.1, KCNG3, LRG1, PIGCP1, SLC43A3, PTPA, CMKLR1, ITGB6, RPL23AP17, FCRLA, THEM4,
AP2A2, LY75-CD302, PLEKHM3, AC005307.3, PDCD6IPP1, VAMP3, DCDC2, DNASE1L1, CMC2, GTF2IRD2P1, RNF170, RPS26P4, RP1-228H13.2, PDLIM4, NLRP11, HDAC11, CSMD3, RSBN1, RPS3AP44, CEACAM8, PYURF, ATOSB, HLA-V, ATP5MC2P1, MRPL28,
MOGS, FBXW10, CCDC74A, RP11-540D14.8, CTD-2339M3.1, RALGDS, RP5-877J2.1, ST6GAL2, KCNIP3, AC007318.5, TMEM106C, GNLY, RPL31P28, ADGRG6, KIF16B, RPL27AP5, BMF, MDC1, CCN3, PRPF38A, ICAM5, TIPARP, RP11-383F6.1, DLG5, RPL23AP18,
IL32, CCDC144NL, ACP5, PTPRO, PLPP4, TMEM229B, TNFRSF10C, SHF, ICAM1, KLF11, AC159540.14, NDUFB4P11, ZNF324B, RP11-290L7.5, MMP7, SH3KBP1, HOXA9, MIDN, HOXA4, SERBP1P3, MGLL, RPL21P17, KRABD5, SMNDC1, SERPINE1
